Organism: Mus musculus
Source: miEAA, NPInter mature

microRNAs (5):
- mmu-miR-212-3p
- mmu-miR-194-5p
- mmu-miR-138-5p
- mmu-miR-132-3p
- mmu-miR-876-3p

microRNA set: Kdm5a
